# PMC3198437-pone.0025758.s007.xlsx-Sheet1-Supplemental Table S5 Novel IR-modulated Genes In Fibroblasts INSR

Organism: Homo sapiens
Source: Enrichr library Rummagene kinases
Set type: gene sets mined from supplementary tables of open-access papers
Resource: https://rummagene.com/

Genes (47):
- AARS2 (alanyl-tRNA synthetase 2, mitochondrial)
- ABCB6 (ATP binding cassette subfamily B member 6 (LAN blood group))
- ACER2 (alkaline ceramidase 2)
- AEN (apoptosis enhancing nuclease)
- APBB3 (amyloid beta precursor protein binding family B member 3)
- BCL2L1 (BCL2 like 1)
- BCOR (BCL6 corepressor)
- BMP2 (bone morphogenetic protein 2)
- CBL (Cbl proto-oncogene)
- CCDC51 (coiled-coil domain containing 51)
- CPSF4 (cleavage and polyadenylation specific factor 4)
- CYP3A43 (cytochrome P450 family 3 subfamily A member 43)
- CYP3A5 (cytochrome P450 family 3 subfamily A member 5)
- DCP1B (decapping mRNA 1B)
- DCUN1D3 (defective in cullin neddylation 1 domain containing 3)
- DNAI3 (dynein axonemal intermediate chain 3)
- DNAJB5 (DnaJ heat shock protein family (Hsp40) member B5)
- EDA2R (ectodysplasin A2 receptor)
- FAM13C (family with sequence similarity 13 member C)
- FBXO22 (F-box protein 22)
- GDF5 (growth differentiation factor 5)
- HYLS1 (HYLS1 centriolar and ciliogenesis associated)
- KMT5A (lysine methyltransferase 5A)
- MTHFD1L (methylenetetrahydrofolate dehydrogenase (NADP+ dependent) 1 like)
- PAG1 (phosphoprotein membrane anchor with glycosphingolipid microdomains 1)
- PANK1 (pantothenate kinase 1)
- PRKX (protein kinase cAMP-dependent X-linked catalytic subunit)
- PRKY (protein kinase Y-linked (pseudogene))
- PSTPIP2 (proline-serine-threonine phosphatase interacting protein 2)
- RDH10 (retinol dehydrogenase 10)
- RNF19B (ring finger protein 19B)
- RUMY1 (regulator of UNG2 and MKLN1 interacting yippee protein 1)
- RUMY2 (RUMY family member 2)
- RUMY3 (RUMY family member 3)
- RUMY4 (RUMY family member 4)
- STX6 (syntaxin 6)
- SUSD6 (sushi domain containing 6)
- TBC1D22B (TBC1 domain family member 22B)
- TENT5A (terminal nucleotidyltransferase 5A)
- TLE1 (TLE family member 1, transcriptional corepressor)
- TMEM217 (transmembrane protein 217)
- TMEM217B (transmembrane protein 217B)
- TSKU (tsukushi, small leucine rich proteoglycan)
- UBALD2 (UBA like domain containing 2)
- VPS37B (VPS37B subunit of ESCRT-I)
- XPC (XPC complex subunit, DNA damage recognition and repair factor)
- ZMAT3 (zinc finger matrin-type 3)

Study: PMC3198437
